# 271 min post first-cleavage Ce

Organism: Caenorhabditis elegans
Source: WormBase development annotations

The time period encompassing the 271st minute post first cleavage at 20 Centigrade with respect to Sulston's lineage tree.

Genes expressed at this stage: WBPaper00040986 (81):
- nhr-69 (Nuclear hormone receptor family member nhr-69)
- pha-4 (Defective pharyngeal development protein 4)
- lin-32 (Protein lin-32)
- glp-1 (glp-1/Notch intracellular domain)
- mnm-2 (Zinc finger protein mnm-2)
- F21D5.9 (C2H2-type domain-containing protein)
- alr-1 (Homeobox ARX homolog alr-1)
- pgp-3 (Multidrug resistance protein pgp-3)
- mir-57 (ncRNA)
- C25D7.10 (TPT domain-containing protein)
- ceh-32 (Homeobox protein ceh-32)
- dsl-1 (Delta-like protein dsl-1)
- vab-7 (Homeobox protein vab-7)
- dpy-31 (Zinc metalloproteinase dpy-31)
- ceh-36 (Homeobox protein ceh-36)
- lin-26 (Transcription factor lin-26)
- nfyb-1 (Nuclear transcription factor Y subunit nfyb-1)
- lsy-27 (Zinc finger protein lsy-27)
- moe-3 (CCCH-type zinc finger protein moe-3)
- nhr-25 (Nuclear hormone receptor family member nhr-25)
- elt-1 (GATA-type domain-containing protein;Transcription factor elt-1)
- cdc-5L (Cell division cycle 5-like protein)
- attf-4 (AT hook-containing protein attf-4)
- egl-5 (Homeobox protein egl-5)
- tbx-9 (T-box transcription factor tbx-9)
- pal-1 (Homeobox protein pal-1)
- rad-54.L2 (Helicase ARIP4;Helicase ATP-binding domain-containing protein)
- ceh-6 (Homeobox protein ceh-6)
- myrf-2 (Myelin regulatory factor homolog 2, N-terminal)
- pbrm-1 (Bromo domain-containing protein;HMG box domain-containing protein)
- ceh-16 (Homeobox protein engrailed-like ceh-16)
- R144.3 (C2H2-type domain-containing protein)
- lin-11 (Protein lin-11)
- mep-1 (MOG interacting and ectopic P-granules protein 1)
- dpl-1 (Transcription factor dpl-1)
- tlp-1 (Zinc finger protein tlp-1)
- T22C8.3 (C2H2-type domain-containing protein)
- egl-27 (Egg-laying defective protein 27;GATA-type domain-containing protein)
- eef-1A.1 (Elongation factor 1-alpha)
- hlh-3 (Helix-loop-helix protein 3)
- pros-1 (Homeobox protein prospero homolog 1)
- sdz-28 (BTB domain-containing protein)
- tps-2 (Alpha,alpha-trehalose-phosphate synthase;Trehalose-6-phosphate phosphatase C-terminal domain-containing protein)
- hlh-26 (Helix-loop-helix protein 26)
- elt-6 (Transcription factor elt-6)
- tbx-11 (Putative T-box protein 11)
- lin-39 (Homeobox protein lin-39)
- ges-1 (Gut esterase 1)
- fkh-4 (Forkhead box protein fkh-4)
- zip-8 (bZIP transcription factor 8)
- gadr-1 (pseudo)
- mab-5 (Homeobox protein mab-5)
- cnd-1 (Neurogenic differentiation factor 1)
- ceh-43 (Homeobox domain-containing protein;Homeobox protein ceh-43)
- nhr-49 (NR LBD domain-containing protein;Nuclear hormone receptor family member nhr-49)
- swsn-7 (ARID domain-containing protein;SWI/SNF chromatin remodeling complex subunit swsn-7)
- cep-1 (Transcription factor cep-1)
- nhr-23 (Nuclear hormone receptor family member nhr-23)
- nhr-171 (Nuclear receptor domain-containing protein)
- ama-1 (DNA-directed RNA polymerase II subunit RPB1)
- rbm-26 (C3H1-type domain-containing protein;RRM domain-containing protein)
- tbx-35 (T-box transcription factor tbx-35)
- B0310.2 (C2H2-type domain-containing protein;Putative zinc finger protein B0310.2)
- nhr-67 (Nuclear hormone receptor family member nhr-67)
- nhr-2 (Nuclear hormone receptor family member nhr-2)
- C50F7.5 (Basic proline-rich protein)
- eor-1 (C2H2-type domain-containing protein;Zinc finger protein)
- F16B12.6 (DUF7747 domain-containing protein)
- madf-10 (MADF domain-containing protein)
- tbx-8 (T-box transcription factor tbx-8)
- dhhc-10 (Palmitoyltransferase)
- hlh-16 (BHLH domain-containing protein)
- saeg-2 (Suppressor of activated egl-4 protein 2)
- ceh-21 (Homeobox protein ceh-21)
- nhr-79 (Nuclear hormone receptor family member nhr-79;Nuclear receptor domain-containing protein)
- sma-9 (Transcription factor sma-9)
- nhr-68 (NR LBD domain-containing protein;Nuclear hormone receptor family member nhr-68)
- ceh-41 (Homeobox domain-containing protein)
- unc-130 (Forkhead box protein unc-130)
- die-1 (C2H2-type domain-containing protein)
- sup-37 (C2H2-type domain-containing protein)

Identifier: WBls:0000382
Parent terms: is a occurrent; is a C. elegans life stage occurring during gastrulation; part of gastrulating embryo Ce
